GMP metabolic process
Xenopus tropicalis, Gene Ontology annotations

The chemical reactions and pathways involving GMP, guanosine monophosphate.

Identifier: GO:0046037
Synonyms: GMP metabolism
Parent terms: is a purine ribonucleotide metabolic process; is a purine ribonucleoside monophosphate metabolic process
Child terms with annotated genes: GMP biosynthetic process (4)
Aspect: biological process
Evidence codes: IBA biological aspect of ancestor; ISS sequence or structural similarity

Genes annotated directly (1):
- nt5c2 (5'-nucleotidase, cytosolic II): acts upstream of or within, ISS | involved in, IBA

Further genes annotated to more specific terms (4):
- gmps (guanine monophosphate synthase)
- hprt1 (hypoxanthine phosphoribosyltransferase 1)
- impdh1 (inosine monophosphate dehydrogenase 1)
- impdh2 (IMP (inosine 5'-monophosphate) dehydrogenase 2)
